Organism: Homo sapiens
Source: Blood transcription modules (Li and others, 2014)

Genes (12):
ATP11B, CDC50A, CHUK, DCPH1, LPGAT1, PIK3CG, RP2, SOS2, SPAST, STXBP3, TGFBR1, ZFAND6

Module: TBA (M214)
